Human parvovirus B19 infection
Homo sapiens, Enrichr library Rare Diseases AutoRIF Gene Lists

Set type: genes associated with a disease
Resource: https://amp.pharm.mssm.edu/geneshot/

Genes (197):
ABO, ACE, ACR, AFP, AIDA, ALB, ANG, APOH, APOL1, APP, ARC, ASL, ATM, ATR, AVIL, BAD, BAX, BCL2L1, BCR, BSG, C3, CA2, CACNA1A, CAD, CASP1,
CASP10, CASP3, CASP8, CASP9, CCL2, CCNB1, CCR7, CD14, CD1A, CD27, CD28, CD33, CD34, CD36, CD38, CD4, CD40, CD93, CDA, CDC25C, CDK1, CDKN1A, CFP, CHEK1, CHIA,
CIB1, CIC, CLC, CLMP, COL4A1, COL4A2, CPM, CREBBP, CRP, CUL5, CX3CL1, CX3CR1, CXCL10, CXCR4, DBH, DCC, DOLK, DR1, DSP, E2F1, E2F4, E2F5, E2F6, E2F8, EMB,
EPO, EPOR, F8, FANCI, FAS, FES, FH, FLOT1, FLT1, G6PD, GAA, GABPA, GAN, GATA1, GCA, GLA, GNAS, GPI, GRB2, H2AX, HBD, HCST, HFE, HIF1A, HLA-A,
HLA-B, HLA-DRB1, HLA-G, HP, ICAM1, IFNAR1, IFNG, IL10, IL17C, IL1B, IL4, IL6, ITCH, JAK2, KDR, KIT, KY, MACF1, MAK, MAL, MARCO, MBP, MKI67, MMP9, MPO,
MSC, MSN, NAPB, NEDD4, NEDD4L, NHLH1, NMU, NODAL, NTS, OAS1, OSCAR, PAH, PCNA, PDCD2, PDCD6, PGF, PIAS3, PLA2G4A, PML, POLE, POLI, PRDM1, PTGS2, RASSF5, RBM38,
REL, RELA, REN, RHD, RHO, RIDA, S100A8, SARAF, SCD, SERPING1, SH2D1A, SNHG32, SOCS1, SOCS3, SP1, SP3, SPAG7, SPR, SRI, SRL, SSB, STAT1, STAT3, STAT5A, STXBP2,
TEC, TF, TG, TGFB1, TLE5, TLR2, TLR3, TLR4, TLR5, TLR7, TLR9, TNF, TNN, TPMT, TTL, TYK2, UBC, UNC13D, VIP, VIT, WT1, XRCC6
